Set: RNA polymerase II activating transcription factor binding (GO:0001102)
Species: Danio rerio
Database: FishEnrichr library GO Molecular Function 2018
Set type: genes annotated to a Gene Ontology molecular function

Genes (15):
mef2aa ldb2a mef2cb ldb1a taf12 rb1 rbl1 mef2ca taf6 mef2b rbl2 taf6l ldb2b mef2ab mef2d
